Organism: Homo sapiens
Source: CellMarker 2.0
Tissue: Blood
Condition: Melanoma

Marker genes (4):
- CD28 (CD28 molecule): review (PMID 32265933)
- CD27 (CD27 molecule): review (PMID 32265933)
- HLA-DR: review (PMID 32265933)
- ICOS (inducible T cell costimulator): review (PMID 32265933)

Cell type: CD8+ T cell, Blood, Melanoma
Cell Ontology: CL:0000625
Papers: Single-Cell Approaches to Profile the Response to Immune Checkpoint Inhibitors. Frontiers in immunology 2020 (PMID 32265933)
